microRNA set: positive regulation of granulosa cell apoptotic process (GO:1904710)
Species: Mus musculus
Database: miEAA, GO Annotations indirect mature

microRNAs (1):
- mmu-miR-425-5p
